Organism: Homo sapiens
Source: miEAA, NPInter mature

microRNAs (12):
hsa-miR-219a-1-3p, hsa-miR-1-3p, hsa-miR-936, hsa-miR-654-3p, hsa-miR-1286, hsa-miR-589-3p, hsa-miR-200b-3p, hsa-miR-200a-3p, hsa-miR-206, hsa-miR-541-3p, hsa-miR-571, hsa-miR-3138

microRNA set: SDR39U1
